GO term: negative regulation of developmental process
Species: Xenopus tropicalis
Database: Gene Ontology annotations
Description: Any process that stops, prevents or reduces the rate or extent of development, the biological process whose specific outcome is the progression of an organism over time from an initial condition (e.g. a zygote, or a young adult) to a later condition (e.g. a multicellular animal or an aged adult).
Identifier: GO:0051093
Synonyms: down regulation of developmental process; down-regulation of developmental process; downregulation of developmental process
Parent terms: is a negative regulation of biological process; is a regulation of developmental process
Regulates: negatively regulates developmental process
Child terms with annotated genes: negative regulation of mitochondrial fusion (1); negative regulation of cell differentiation (63); negative regulation of epidermis development (2); negative regulation of muscle organ development (2); negative regulation of developmental growth (3); negative regulation of nervous system development (8); negative regulation of cartilage development (2); negative regulation of biomineral tissue development (3); negative regulation of vasculature development (13); negative regulation of muscle tissue development (1); negative regulation of stem cell population maintenance (1); negative regulation of bone development (1); negative regulation of dendrite development (1)
Aspect: biological process
Evidence codes: IEA electronic annotation

Genes annotated directly: acts upstream of or within, IEA (6):
- notch4 (notch 4)
- mecp2 (methyl-CpG binding protein 2)
- stat4 (signal transducer and activator of transcription 4)
- pten (phosphatase and tensin homolog)
- dll1 (delta-like 1)
- stat1 (signal transducer and activator of transcription 1)

Further genes annotated to more specific terms (84):
- adgrb1 (adhesion G protein-coupled receptor B1)
- adgrb2 (adhesion G protein-coupled receptor B2)
- adgrb3 (adhesion G protein-coupled receptor B3)
- ahsg (alpha-2-HS-glycoprotein)
- angptl7 (angiopoietin like 7)
- ankrd2 (ankyrin repeat domain 2 (stretch responsive muscle))
- bcl11a (BCL11A, BAF complex component)
- bglap (bone gamma-carboxyglutamate protein)
- bmp7 (bone morphogenetic protein 7, gene 1)
- cnmd (chondromodulin)
- ctr9 (CTR9 homolog, Paf1/RNA polymerase II complex component)
- daam2 (dishevelled associated activator of morphogenesis 2)
- dpf2 (double PHD fingers 2)
- dusp4 (dual specificity phosphatase 4)
- enpp1 (ectonucleotide pyrophosphatase/phosphodiesterase 1)
- extl3 (exostosin like glycosyltransferase 3)
- fbn1 (fibrillin 1)
- fbxw7 (F-box and WD repeat domain containing 7)
- flcn (folliculin)
- foxd3 (forkhead box D3)
- foxi1 (forkhead box I1)
- gpr137b (G protein-coupled receptor 137B)
- hes1 (hes family bHLH transcription factor 1)
- hes4 (hes family bHLH transcription factor 4)
- hes5 (hes family bHLH transcription factor 5 gene 1)
- hes5.10 (hairy and enhancer of split 5 gene 10)
- hes5.2 (hairy and enhancer of split 5, gene 2)
- hes5.3 (hes family bHLH transcription factor 5, gene 3)
- hes5.4 (hairy and enhancer of split 5 gene 4)
- hes5.5 (hairy and enhancer of split 5 gene 5)
- hes5.7 (hairy and enhancer of split 5, gene 7)
- hes5.8 (hairy and enhancer of split 5, gene 8)
- hes5.9 (hairy and enhancer of split 5, gene 9)
- hes7.2 (hes family bHLH transcription factor 7)
- inpp5d (inositol polyphosphate-5-phosphatase D)
- irx1 (iroquois homeobox 1)
- irx2 (iroquois homeobox 2)
- irx3 (iroquois homeobox 3)
- ism1 (isthmin 1)
- jag1 (jagged 1)
- krit1 (KRIT1, ankyrin repeat containing)
- lmo4 (LIM domain only 4, gene 1)
- lmo4.2 (LIM domain only 4, gene 2)
- LOC100486202 (oocyte zinc finger protein XlCOF6-like)
- LOC100498644 (gastrula zinc finger protein XlCGF57.1-like)
- LOC108647920 (gastrula zinc finger protein XlCGF57.1-like)
- LOC116411484 (zinc finger protein 271-like)
- LOC116411612 (oocyte zinc finger protein XlCOF6-like)
- loxl2 (lysyl oxidase like 2)
- mkrn2 (makorin ring finger protein 2)
- nog (noggin)
- nog2 (noggin 2)
- nog4 (noggin 4)
- notch3 (notch 3)
- ovol2 (ovo like zinc finger 2)
- ovol3 (ovo-like zinc finger 3)
- pou5f3.2 (POU class 5 homeobox 3, gene 2)
- prmt1 (protein arginine methyltransferase 1)
- prtg (protogenin)
- ptpn13 (protein tyrosine phosphatase non-receptor type 13)
- rest (RE1 silencing transcription factor)
- rflna (refilin A)
- rflnb (refilin B)
- sars1 (seryl-tRNA synthetase 1)
- sdhaf2 (succinate dehydrogenase complex assembly factor 2)
- serpine1 (serpin peptidase inhibitor, clade E (nexin, plasminogen activator inhibitor type 1), member 1)
- serpinf1 (serpin peptidase inhibitor, clade F (alpha-2 antiplasmin, pigment epithelium derived factor), member 1)
- sox9 (SRY-box 9)
- spsb3 (splA/ryanodine receptor domain and SOCS box containing 3)
- thbs1 (thrombospondin 1)
- thbs2 (thrombospondin 2)
- tmem178a (transmembrane protein 178A)
- tmem182 (transmembrane protein 182)
- tnmd (tenomodulin)
- ulk1 (unc-51 like autophagy activating kinase 1)
- ulk2 (unc-51 like autophagy activating kinase 2)
- usf3 (upstream transcription factor family member 3)
- vat1 (vesicle amine transport 1)
- wwc3 (WWC family member 3)
- wwtr1 (WW domain containing transcription regulator 1)
- XB5970036 (uncharacterized XB5970036)
- zfp36l2 (ZFP36 ring finger protein-like 2)
- zkscan4 (gastrula zinc finger protein XlCGF17.1-like)
- znf613l (zinc finger protein 613-like)
